Organism: Mus musculus
Source: DIANA-TarBase v9

Targets supported by HITS-CLIP (1):
Hnrnpa0

microRNA: rco-miR390a
